Disease: Epidermolysis Bullosa Dystrophica, Autosomal Recessive, Localisata Variant
Species: Homo sapiens
Database: Rat Genome Database disease ontology annotations
Identifier: DOID:9005879
Parent terms: is a epidermolysis bullosa dystrophica
Evidence codes: IAGP association of genotype and phenotype

Genes annotated directly (1):
- COL7A1 (collagen type VII alpha 1 chain): IAGP from ClinVar PMID:10408773
